Organism: Danio rerio
Source: Alliance of Genome Resources disease annotations
Evidence codes: IEA electronic annotation

Associated genes (5):
- casr (calcium sensing receptor): implicated via orthology, IEA based on CASR (Hsa)
- pth1a (parathyroid hormone 1a): implicated via orthology, IEA based on Pth (Rno)
- pth1b (parathyroid hormone 1b): implicated via orthology, IEA based on Pth (Rno)
- pth1r (parathyroid hormone 1 receptor): implicated via orthology, IEA based on Pth1r (Rno)
- trmt5 (tRNA methyltransferase 5): implicated via orthology, IEA based on TRM5 (Sce)

Further genes annotated to more specific terms (7):
- ap2s1 (adaptor related protein complex 2 subunit sigma 1)
- cyp24a1 (cytochrome P450 family 24 subfamily A member 1)
- gna11a (G protein subunit alpha 11a)
- gna11b (G protein subunit alpha 11b)
- pik3r1 (phosphoinositide-3-kinase, regulatory subunit 1 (alpha))
- slc34a1a (solute carrier family 34 member 1a)
- slc34a1b (solute carrier family 34 member 1b)

Disease: hypercalcemia
Abnormally high level of calcium in the blood.
Identifier: DOID:12678
Synonyms: hypercalcemia disease; hypercalcemias; Milk Alkali Syndrome
Parent terms: is a calcium metabolism disease; is a Water-Electrolyte Imbalance
Child terms with annotated genes: familial hypocalciuric hypercalcemia (4); SHORT syndrome (1); Infantile Hypercalcemia (3)
